Transcription factor: ZNF777 (zinc finger protein 777)
Species: Homo sapiens
Database: ChEA3 tissue library, innate immunity
Content: genes co-expressed with the factor in samples of this tissue

Co-expressed genes (300):
AXIN1, BOD1, FZR1, NCS1, MLLT1, B3GALT6, SNRNP70, SCAF1, RBM15B, CEP170B, TOB2, TSR3, TRIM3, WIZ, PPP2CB, MACO1, RCC1L, REXO4, C1orf216, CHMP4B, PNMA6A, C22orf23, NPIPP1, CSNK1D, VPS4A,
PMEPA1, ZMYND19, MAP3K10, NCK2, MRGBP, ZNF598, MICALL1, CDK11B, PITPNC1, BRD1, ZNF629, ACAP3, LRRC3, YTHDF1, PTOV1, TAF15, AKAP8L, EIF5B, CDC34, GDI1, STK11, GPSM1, DAPK3, EIF3B, BAALC,
PDAP1, INPP5A, PHRF1, JPT2, DLGAP4, UBE2O, SAFB2, LRRC75B, MEX3D, FNDC4, GRB10, LAMA5, HNRNPA0, DUSP8, PTMS, CLIP2, ZNF579, CYB561, MARK4, MARK3, VIM, DVL1, SLC6A8, STRN4, ARL8A,
KHDRBS3, PELP1, RBM17, GOLGA6L4, CCAR2, TLCD3A, SDF4, CACTIN, PAF1, ZNF653, SGSM2, GID8, RTL8C, SPRN, MICALL2, CABLES2, ZC3H18, PRCC, MACROH2A2, FJX1, BASP1, SAFB, ZCCHC14, KCTD2, DNAJB2,
NSMF, SURF6, EIF3J, POFUT2, HRAS, CTB-50L17.10, LUC7L, TUSC1, CHERP, GTF3C4, RAB11B, PES1, UBE2H, COPRS, VAV2, MARCKS, ZNRF1, GTF2F1, PHLDB1, DVL3, TLE1, GTPBP6, HNRNPAB, CH17-5A7.1, SCRIB,
AC138969.4, DNAJC25, CIRBP, HNRNPM, MSANTD3, PRKCSH, GPRIN1, CRY1, FAM219A, B4GALT2, DHX38, NOL3, TMEM63B, SENP3, VAPB, CDK16, SFPQ, MC1R, MFAP1, UBQLN4, PMS2CL, CSRNP2, ARHGAP23, TNFAIP1, NXN,
NPDC1, CCDC92, TRIR, SPTBN4, RAB12, PRKRIP1, MRFAP1, SART1, TNPO2, PHF13, ZFAND3, FERMT2, SPHK1, CTU1, HMGB3, CYTH2, SPINDOC, CELF6, RP11-1212A22.4, RAB22A, CRTC1, DYNLL2, PGRMC2, LAMB2, CAMSAP1,
KCTD10, FOXK2, GNB1, EIF4ENIF1, GNL1, ADM, SGTA, PPP1R26, SAMD1, CKB, TRIM36, ZNF337, AMMECR1L, DONSON, LMNB2, FAM3C, NEDD4L, ZKSCAN2, ABHD17C, GTF2IRD1, CENPB, UBXN1, KMT5B, LPCAT1, DEAF1,
GNAS, SAP30L, NSMCE3, TUBB2A, DLG4, PHC1, BRF1, LRRC42, KDM1A, ELFN1, SMARCA4, RAB11FIP3, CAMTA1, LSM14B, MTA1, TCEAL3, YWHAE, ATN1, PEX5, FIZ1, SS18L1, AGPAT4, NOP53, YWHAG, EVI5L,
RNF11, ASIC1, USP7, FBXL19, C1orf21, UBTD2, OLFM2, NAA30, PCGF3, HABP4, HNRNPD, ZNRF3, ALYREF, SPPL3, MPZL1, COL5A3, METRN, HSPA12A, RNF145, POMT2, EIF3CL, RYBP, CIZ1, CTIF, BAIAP3,
PIERCE1, GLIS3, IRF2BP1, CARM1, ZNF263, SUPT5H, MAP7D1, RTL6, PRR22, MAST2, WLS, RIMKLB, TRIM24, REXO1, CDK9, SLCO4A1, HK1, RP11-977G19.10, ATAD3B, ANKRD11, PEA15, DNAJC6, PNMA3, ZNF358, VARS2,
CLTB, SLC25A27, TCEA2, RP5-1187M17.10, SAMD4A, SPAG9, TCF7L1, RTN4, TPRA1, SEMA6B, DGCR8, TMEM240, BOK, ASPNAT, LRRC73, FXR2, GATA5, RRAGD, KIAA0753, EMD, SYT7, HCN2, ABCF1, PKD1, SMS
